Organism: Mus musculus
Source: Alliance of Genome Resources curated wild-type expression
Aspect: anatomical structure

Genes expressed here (5):
- Adam12 (ADAM metallopeptidase domain 12): (TS23, RNA in situ) PMID:21267068
- Dact1 (dishevelled-binding antagonist of beta-catenin 1): (TS23, RNA in situ) PMID:21267068
- Muc16 (mucin 16): (TS23, RNA in situ) PMID:21267068
- Podn (podocan): (TS23, RNA in situ) PMID:21267068
- Trim2 (tripartite motif-containing 2): (TS23, RNA in situ) PMID:21267068

Further genes annotated to more specific terms (1):
Aldh1a2

Structure: duodenum caudal part mesentery
Identifier: EMAPA:17197
Parent terms: part of duodenum caudal part
Child terms with annotated genes: duodenum caudal part mesoduodenum (1)
